# Bardet-Biedl syndrome 10

Organism: Mus musculus
Source: Alliance of Genome Resources disease annotations
Evidence codes: IEA electronic annotation; TAS traceable author statement

A Bardet-Biedl syndrome that has material basis in homozygous or compound heterozygous mutation in the BBS10 gene on chromosome 12q21.

Associated genes (2):
- Bbs10 (Bardet-Biedl syndrome 10): implicated, TAS (Bbs10<tm1.2Vmar>) PMID:26273430 | implicated via orthology, IEA based on BBS10 (Hsa)
- Cct5 (chaperonin containing TCP1 subunit 5): implicated via orthology, IEA based on CCT5 (Sce)

Identifier: DOID:0110132
Synonyms: Bardet-Biedl syndrome type 10; BBS10; BBS10-related condition
Parent terms: is a Bardet-Biedl syndrome
